Organism: Mus musculus
Source: Enrichr library MGI Mammalian Phenotype Level 4 2024
Set type: genes associated with a phenotype
Resource: http://www.informatics.jax.org/

Genes (12):
Cacna1a Entpd2 Fmr1 Gjd2 Grm5 Hmox2 Kcnj11 Kcnj16 Pkd2l1 Slc32a1 Stoml3 Tmem87a

Gene list: Abnormal Nerve Fiber Response MP:0003477
